# intracellular transport

Organism: Caenorhabditis elegans
Source: Gene Ontology annotations
Aspect: biological process
Further genes annotated only to more specific terms: 487
Evidence codes: IDA direct assay

The directed movement of substances within a cell.

Genes annotated directly (1):
- arl-6 (ADP-ribosylation factor-like protein 6): involved in, IDA PMID:15314642

Identifier: GO:0046907
Parent terms: is a transport; is a cellular localization; is a establishment of localization in cell
Child terms with annotated genes: mitochondrial transport (44); intracellular protein transport (194); endoplasmic reticulum to Golgi vesicle-mediated transport (53); vacuolar transport (49); nuclear migration (38); synaptic vesicle budding from endosome (1); endosomal transport (95); cytosolic transport (42); cytoskeleton-dependent intracellular transport (82); intracellular lipid transport (9); synaptic vesicle recycling via endosome (2); peroxisomal transport (17); cytosol to endoplasmic reticulum transport (1); nuclear transport (82); COPII-coated vesicle cargo loading (4); cytoplasmic streaming (3); clathrin-dependent synaptic vesicle endocytosis (1)
